Organism: Homo sapiens
Source: Harmonizome dataset Pathway Commons Protein-Protein Interactions
Set type: interacting protein
Association: protein-protein associations from low-throughput or high-throughput protein-protein interaction data
Measurement: association by data aggregation

Genes (50):
ACOT11, APOE, ATP5F1A, ATP5F1B, ATP5F1C, ATP5F1D, ATP5ME, ATP5MF, ATP5MG, ATP5PB, ATP5PD, ATP5PF, BDH2, BOLA2, BTF3L4, CLU, DIAPH1, EEF1B2, EIF4A3, EIF5B, GADD45GIP1, GFER, H1-0, HIKESHI, HNF4A,
KIFBP, MAX, MDP1, MIEN1, MRPL22, MRPL23, MTIF3, MTRES1, MYC, MYO18A, NDUFB4, NDUFB8, NRDC, NT5C, OXR1, PARP4, PRMT1, RABGGTB, RPS15, SNCA, SUGT1, SULT1A2, TAF1, TSLIG1, UFM1

Gene list: ATP5S
ATP synthase, H+ transporting, mitochondrial Fo complex, subunit s (factor B). This gene encodes a subunit of mitochondrial ATP synthase. Mitochondrial ATP synthase catalyzes ATP synthesis, utilizing an electrochemical gradient of protons across the inner membrane during oxidative phosphorylation. ATP synthase is composed of two linked multi-subunit complexes: the soluble catalytic core, F1, and the membrane-spanning component, Fo, comprising the proton channel. This gene encodes the subunit s, also known as factor B, of the proton channel. This subunit is necessary for the energy transduction activity of the ATP synthase complexes. Alternatively spliced transcript variants encoding different isoforms have been identified. [provided by RefSeq, Jul 2008] (NCBI Entrez Gene Database, 27109)
Link: http://www.ncbi.nlm.nih.gov/gene/27109
